Set: DB
Species: Homo sapiens
Database: Harmonizome dataset Klijn et al., Nat. Biotechnol., 2015 Cell Line Gene Expression Profiles
Description: disease: large cell lymphoma (Cell Line Ontology, CLO_0002709)
Set type: cell line
Association: gene-cell line associations by differential expression of gene across cell lines
Measurement: gene expression by RNA-seq

High expression (1640):
ZNF837, H4C3, BCL6, LIPE, SYPL1, BORCS8-MEF2B, ATP2B1-AS1, LOC100652972, MEF2B, SNORD67, LOC407835, MAPRE2, KCNMB4, PDE6D, SCARNA17, LINC00652, MEN1, ZNF487, SCAF4, TTN, SCARNA2, INTS9, UBOX5-AS1, SNORA84, EBLN3P,
TOP1, PMS2P2, CDCA7L, DBIL5P, SIGLEC10, MIR3651, DHRS4L1, RPL23AP7, ZNF653, SNORA23, ABCA15P, SNORD23, PLEKHF2, PMS2P4, METAP2, KIAA0040, ARL17A, LINC01431, CRLF3, USP6NL, LOC100294341, BPTF, PHF14, H2AC12, CYFIP2,
SNORD16, PARGP1, LOC390806, CD37, MYH11, RPL23AP82, FTO-IT1, SLC15A3, PARD6G-AS1, H3C2, STAT5B, H1-4, RALGPS2, LOC100093631, SNORA50C, CLDND2, ACTR3B, EIF3CL, WDR88, RPIA, SNORD4A, PRDM10-DT, SMARCA4, LOC100507634, MTA3,
NLRC4, CCNT2-AS1, MFHAS1, MAP2K2, CLPP, NODAL, LPP-AS2, KDM4D, NSUN6, LOC100287944, SATL1, PRR19, PARP16, TSC22D3, RNA28S5, SNORD98, CD79A, BCL7A, LINC03124, MYCBP2, H2BC13, SNORA60, CARM1, EFCAB5, PKIG,
LINC00471, PTPN18, AKIRIN2, ACP4, SS18, LOC100289098, LSM6, RASGRP1, MAP3K7CL, ANKRD44, MYO9A, SNORD118, GNA13, DTD1, SPDYE3, TAF4B, DNAH11, SNORD42B, IRAK1BP1, FCHSD2, SWSAP1, SNORD125, MIR3653, SLC35D1, WDTC1,
DZANK1, IMP4, USP2-AS1, MIR922, RNF8, LRRC37A2, AFMID, LOC100130856, CCDC167, GTF2IRD2P1, ZFAND4, SNAI3-AS1, HDAC1, ZBED1, UBE3D, LOC100507002, MARCHF8, PTMA, BOLA2B, SCARNA10, LOC400590, MIR641, PSPN, CTNNBL1, CHEK2,
TPI1P2, SH2B2, RUMY4, CBL, TTN-AS1, LOC100507462, UBE2O, MAP2K5, SLC25A23, DEPDC4, WASHC2A, STAG3L2, TNFRSF13C, RAPGEF5, GRHPR, PBK, H2AC15, POU2F2, LOC145783, SNORA68, WASHC2C, MIS18A, LOC100129033, ZNF286B, PROX2,
PRMT1, RAB11B-AS1, NLK, SGTA, MIR1227, ICMT-DT, LOC440600, SLC37A1, NOMO3, SNORA53, LOC728323, ABRAXAS1, ESR2, MCUB, RUMY2, PAFAH1B3, LINC00324, SNORA66, TESK2, GATAD2A, PMS2P1, SORL1, LOC554249, CSNK2A3, TSGA13,
SLC25A12, KATNBL1P6, PEX3, RNF135, ATF5, MIR4461, H2AC17, FBXL9P, HNRNPA3P1, HSDL2-AS1, LOC100507306, LOC100270804, SNORD12C, LOC646021, MIR4751, C10orf143, MICOS13, CPLANE2, LOC341056, CD99P1, UPRT, CAMKMT, PRPSAP2, DNAAF10, MAP4K1,
MGARP, QRSL1, MAU2, KHDC1, ASPHD2, FGF7P3, ANP32AP1, GTF2E2, LOC644656, MYBPC3, DMC1, MED16, LOC100506248, SMIM45, LSM7, YJU2, PRDM10, ASF1A, H2BC7, GTPBP6, RNU2-1, LOC390937, RNU2-2, LRCH3, LINC01530,
ELAC1, SNORA5C, UBE2MP1, SRP54-AS1, CATSPERD, TYW1B, SNORA59A, SNORA71B, SLC22A20P, SNORD37, FOXP3, TSTD3P, POLRMT, LRP4-AS1, RPS28, PEX6, SWAP70, LOC100652894, KLRG1, HLA-DOB, LOC100507656, VESTAR, APBA3, PMS2P5, UCHL3,
SNORA50A, TOP1P1, CATSPERH, MTRNR2L8, NDUFA11, PARG, HECA, ZNF497, UQCRBP1, TLR9, ADORA2A, WEE1, COBLL1, SNORA3A, E2F5, MIR1909, SMAD5-AS1, FNDC8, SNORA9, SUGT1P3, MORC2-AS1, ZBED3-AS1, ZEB1-AS1, ZSCAN5A, SNHG11,
LOC100128164, ERICH1, SLX4IP, RBM26-AS1, LINC00310, CEP85L, LOC100507283, CCZ1B, DNAJC12, DDX10, NPIPB11, LOC100506023, AUTS2, CNST, CUX1, H4C16, MIR3940, POLR2E, LOC100506551, LINC01521, FBXW4P1, UBL7-DT, PAG1, PCNA-AS1, LOC100505951,
LINC00667, MBD2, ZNF599, ENO4, H4C5, RNF19B, PLCG2, MBD3, THOP1, C1orf54, TRMT10A, SNORA71E, MTMR12, POLR2D, NDUFB2-AS1, SNORD34, GNAZ, LINC00526, CROCC, TPGS1, CPSF4L, ASIP, LSM14A, OGFRP1, RPL28,
RTN4IP1, SOD1, FLJ13224, MAP4K2, KDM4B, LOC441242, MCTS2, QTMAN, SMIM8, LOC728752, GPD1, RPL18A, RNF5P1, PPP2R3B, IKBKE-AS1, CLEC4A, GPLD1, CDK14, ELAVL1, LINC00235, WDR76, ARMC6, TAS2R14, MTRNR2L2, C3orf49,
CAB39L, MARCHF1, MT-TQ, LOC100505716, MMP11, SLC25A19, EPS15L1, ADCK2, ACAP2, PRKAR2A-AS1, UQCR11, LINC00294, DTD2, UBXN11, MRM1, TOB1-AS1, DNAJC9-AS1, SLC27A5, RAD51B, LOC100505932, KIAA1328, WIPI2, RWDD4, AKAP17A, SNORA20,
NCR3LG1, FANCB, LILRB3, PARP8, MTRNR2L1, RNF126, PPA1, POLD2, HNRNPA2B1, CFAP20DC, APIP, SNORD4B, BCL2L12, LOC100507250, LYRM7, PALD1, MNAT1, LOC100133315, TIPE1, DDX39A, TSPAN33, ST6GAL1, LOC100506302, KBTBD8, LIPT1,
RASSF2, GGA2, DHRSX, ADORA2A-AS1, SNORD103B, ST20-AS1, ZNF596, REPS1, EIF3F, SLC9B2, LOC100287042, GLIDR, ACMSD, GALK1, ICAM3, MIR2277, MIR1281, TRIM34, FCRLB, TSLIG3B, OAZ1, OVOL3, CCNY, ANKRD26, INO80C,
ZNF84, PELI1, MT-TI, RFXANK, SNX15, KATNAL2, RABAC1, REL, TAS2R19, LYRM4, GIT1, PMS2, SH3BGRL, FAM156A, FAHD2B, KTN1-AS1, LINC00926, FBL, METTL15, PHLPP1, LOC100506114, LRRC40, JRKL, SERGEF, ITPR2,
GTF2H2C, PARP1, PPP6R1, EED, NDUFAF1, WNT3, MT-TN, RMRP, CD72, MIR1244-1, CATSPER3, SMIM11, RUBCN, CDCA7, BMS1P20, KTI12, SUMO1P3, LINC00662, BCAS4, C1D, BTBD18, SMG1P1, TNFRSF10A-DT, ANKRD34A, SLC25A6,
MAP3K20-AS1, PTCD3, CMA1, OSBPL3, SAFB, PKD1L1, PHF6, DUS3L, TMEM182, ZNF318, AURKC, SCARNA9, TMEM81, SHLD1, CENPM, MIR3610, SNORA73A, TSC22D4, CDC40, ZNF324B, A1BG-AS1, ARHGAP24, STX18-AS1, CFAP68, STK4,
SNORD103A, PPP5D1P, LOC100128105, MYPOP, PDCL3, GFOD2, SYMPK, HIVEP3, SNX29, EML6, SNORA51, SHKBP1, ZNF815P, TOLLIP-DT, ELL3, H3C4, CCDC192, PGBD4, ZNF565, SOS1-IT1, ZNF414, PNPLA6, NKAPP1, MAST3, MZT1,
FOXO3B, MAP1LC3B2, PCIF1, IL4I1, GNMT, NEU3, TTC7A, SNORD14B, RNGTT, RPL10, ZCCHC2, RN7SK, CORO1A, MGC16142, CSNK2A1, LINC00987, ZNF22-AS1, PMS2CL, DNAJC3-DT, UFSP1, LOC100288842, PPM1K, ATG4C, ZHX2, CATSPER2P1,
RIPK2, CHAC2, ARAP1-AS2, SAAL1, NDRG3, SNORD68, PBX4, EPM2A, SLC12A2-DT, PFN4, LOC100506504, PROCA1, GNB1L, OSBPL10, C1orf220, A1BG, ZDHHC2, RNASEH2A, LOC100507554, LOC100506379, SIRT6, SNORA48, PDE7A, H3-5, C1orf162,
HDIP1, CSNK1G2, ZSWIM9, MIR4469, C10orf88, ANKLE1, CBX3P2, ZC3H4, TIMM13, KLHL7, GDPD5, PCGF5, LOC100506562, ADAP2, PLCXD1, ACRBP, LINC00265, MORC2, SNRPA1, TIGD3, TCEANC, MPLKIP, TNKS, LINC00933, ABCB7,
MZT2A, PCED1B, PA2G4P4, SMARCAL1, PRMT3, LOC100132272, KBTBD3, SMARCB1, CCDC22, VGLL4, CYB5R4, NAF1, ZNF286A, LINC00957, ALKBH4, MARK4, MIR4667, DHFR, BACH2, FDFT1, MGC15705, ESCO1, EPS15, LOC100506014, ARRDC3-AS1,
IKZF5, CPNE3, KCNH4, SCARNA27, SEL1L3, DIMT1, FARS2, H2AC13, RPL13AP5, PLD6, LSM12, PUS10, DBF4, RINL, MT-TA, RANBP3, MTF2, ZBTB45, UBOX5, SLC6A16, LDAH, MKLN1-AS, SNORD35B, FAM76A, ZFP69,
PMPCB, IFT56, ZBTB5, SLC25A27, LOC100506990, KLLN, TGS1, GK, LRP4, RRAS2, SLC39A11, PUS7, KMT2E-AS1, LINC-PINT, ETS1, RPL27A, SRSF1, FAM228B, TMEM131L, NSF, PRDM2, RPP38-DT, MACO1, LOC642361, SYNE1,
MRPL4, RPL19, ATP2B1, TIMM23B, CBR4, BORA, PIPSL, RPS19, HP11026, RSPH9, LYPLA1, ZSWIM3, TMEM106A, SPACDR, SPATA24, CDC42SE2, RSBN1L, ITSN2, SAMD13, MIR1244-2, ST20, KPTN, SNORA5A, PEX1, ADNP,
LSS, LOC493754, SCAMP1-AS1, RELT, DCPS, MIR3153, ZNF106, CABLES2, UQCC3, SNAP23, ZNF559-ZNF177, NT5C1B, DCAKD, SNORD42A, RBM12, EXOC4, UBAC2-AS1, MRPL54, HIGD1B, CDK13, POM121, HSD17B6, TGIF2, WDR4, MIR616,
CNPPD1, MACROD1, IDH1-AS1, SNX25, SENP5, TTC21A, OXLD1, USP22, GAS6-AS1, H2BC15, ELP4, DFFB, GTF2H2C_2, MSI2, WDR41, RABGAP1L, MT-TM, NFATC2, LRFN3, H2AC11, LOC401010, FARSA, LOC100507460, VPS51, SNORD110,
ACAA2, GRK3, BCDIN3D-AS1, TEN1, NAT10, RLIG1, SRRM5, SLC25A53, OCEL1, PRKCE, PIAS4, LOC100289495, LPAR5, SSBP2, HDDC2, LOC100287015, EIF5AL1, RPL19P12, ZDHHC18, RELL2, CCDC106, ZNF233, FKBP8, CKMT2-AS1, TMED8,
SNORA71A, GTF2H2, AFG1L, PSTK, DKFZP586I1420, BCKDHB, TPGS2, PIK3AP1, AMBRA1, DGUOK, ZNF30, MED30, FBXL19, TRANK1, DCTN1-AS1, RAP2A, FLJ21408, ZNF177, FDXACB1, TMEM135, RAB33B, CATSPERE, TRIB2, NUDT17, CCDC25,
CELA2B, SCAMP5, METTL25, AOX2P, UBL5, GRIK1, PIGH, ADM5, CDNF, MIR573, NLRC3, CCT6A3P, KDM2B, ZNF786, HS2ST1, ARHGAP44, ZNF726, CCT6B, SNORA73B, TMEM50B, MTURN, INTS8, THAP9, PHLDB3, MIR1279,
SNORA52, SNORD12B, ECSIT, ZNRD2-DT, MIF4GD, INTS10, RPL6, SCARNA22, MYBL2, LOC256880, NDUFS7, DYM, MRPS33, C16orf86, GEMIN8, VEZT, CCDC28B, SLC35D4, TMEM145, TANK, EPCIP-AS1, NCOA3, TARS3, TRAF4, ZNF70,
SERPINB9, GEMIN8P4, LOC100506473, RAB41, RFESD, CD27, NRSN2-AS1, FAM227B, PIERCE2, ZFAT-AS1, CSKMT, KIAA0930, MPV17L2, SNORA10, NUDT1, CYB561A3, CUL1, ALKBH7, MRPS18C, LOC100506922, ZNF485, MEGF9, TRAPPC2B, STAT5A, RPGRIP1L,
DMAC2L, ZNF581, ZNF543, LCT, RBM45, TAS2R68P, HOOK3, SERF2-C15ORF63, TRIM65, TIRAP, LOC100507071, CCT8, WAS, E2F1, RGS16, DAXX, USP45, GTSE1-DT, WRAP53, LOC100293044, STK40, ZCCHC7, PRDX2, HEATR4, POM121C,
GNG3, RNF144B, ALOX12B, SC5D, GABPA, SNORD21, GCSAM, NPIPB5, AMPD3, TRIM35, LRP2BP, FAM81A, PNRC2, TMEM216, ZNF547, EEF2, LRRC37BP1, BICRAL, RASAL1, NRL, STK17B, MIR4723, PHOSPHO2, PPP1R27, NCKAP1L,
BTBD9, TUBB1, MIR423, SNORD17, GNB3, DIPK1A, CAMK2D, IPO5, XTBD1, SNORA55, RNF138P1, WWOX, LOC286437, SCARNA16, SGPP1, ITGB1BP2, GCFC2, NUP210L, HADHA, CXCR5, MYC, SIPA1, RGS14, SPCS2P4, TMEM170B,
GPAM, LOC285074, TSSK6, CHAF1A, GEMIN2P2, TDP1, LINC01061, KAT14, ZNF341, MTHFD1L, AURKB, SYNRG, LOC284023, USP2, CORT, ZNF586, CARD8-AS1, ELP3, PRKACB, BLMH, AKAP13, LOC100134091, SNRNP25, APTR, RPS5,
ZMYND12, CTRL, TUT1, C1QL3, RBAKDN, TRERF1, ARAP1, GMIP, AIP, ZNF18, NARS2, SNRPD2, MIR4315-1, GEMIN7, SNAI3, INTS2, TSACC, GARRE1, ENTPD1-AS1, TMEM243, KHSRP, ZNF836, APH1B, TOMM20L, RPAP3,
LOC100507599, LINC01144, MIR564, CNTF, THAP12, ZNG1A, LOC100291105, SNORD25, LRTM3, TGDS, IMMP2L, LOC100506634, RBBP9, MT-TS1, GCDH, ANKRD13A, MTCP1, FTO, MIR3614, RPLP2, TCF12, CCZ1, ARL13A, C21orf91-OT1, LOC100506354,
ANGEL1, SAMTOR, SOAT2, PET117, PIGP, PHF21A, LINC00674, HNRNPM, WDSUB1, DANCR, ZNF252P-AS1, DNASE1, RPL18, MGC27345, ZNF154, CC2D2B, SLIRP-OT1, SPATA25, NR4A2, RPPH1, TAF4, H2BC8, ALKBH3, RASA4CP, CMC4,
SIX1, MED25, PIBF1, SNORA57, BET1, PLEKHA8, EIF3G, VAC14-AS1, SUV39H2, VMA22, MIR600, LIX1L, KIF26B, HSP90AB2P, PTPRA, MT-TD, DRC10, LTA4H, CEP19, PEX16, AGL, TMEM60, BCL2, HMGA1P8, ALKBH5,
HMGA1P4, CNNM3-DT, DRC9, SNORD15B, ZNF808, LOC644794, RFTN1, C19orf44, FAM87B, ENOX2, LINC02901, GPR146, H2BC17, LOC100506083, LOC100506730, PPP1R12C, TMEM53, LRRK1, GGA3, FCHO1, ACADM, RUMY1, FBXO33, GDI2, DDN,
RPS11, LRWD1, H2AC7, FLVCR1-DT, MRPL48, AKAP19, MUSTN1, UVRAG, LOC100132352, ATP11C, ZNF282, HDHD5, C20orf144, AURKAP1, NRF1, ADISSP, TRMT5, RASGRP3, RGS10, MED26, GRB2, LOC100129924, RPGR, FBXL12, DNAI7,
MIR4658, FTX, TRIM22, FAU, HYPK, SNORD46, MCM3AP-AS1, LOC100129216, MIR1292, LCK, INTS15, USP49, EHD1, LOC100653061, CRHR1, ZFAT, POLR3G, ZNF846, ARHGDIA, SLC25A51, PIAS2, TMEM217, NPIPA3, DIS3, ECT2L,
LOC283038, ANKRD27, PPP5C, SAP30, IL10RB-DT, UBTF, PSMG1, NSUN5P2, TMEM86B, ANKRD16, VARS2, ZNF571-AS1, LOC100508329, PFKM, INTS5, ZFR, ZNF296, PLEKHJ1, LOC100507557, MIB1, TATDN3, PPP1R9B, MGAT3, MYLK3, RN7SL1,
ATG10, ZNF784, LOC645513, RPS16, DCK, ZNF628, LRRC39, HELQ, PARD6A, ZNF85, ARMH1, FAM133B, NPIPA2, SNORD45A, ZBED4, MGC72080, PAAF1, TTC33, EFCAB10, GUCA1B, POLD1, EIF1B-AS1, HDHD2, TEFM, TP53,
MDGA1, ADNP2, PIGN, IPO5P1, CARMIL2, TZMP1, DDB1, TFR2, CIRBP, PSTPIP1, MIR4700, ZNF277, HARBI1, GART, MIR632, LINC00115, CFL1P1, WHAMMP1, USP30-AS1, PSMD3, ZNF273, HSPA14, ZNF343, ATP1A3, FBXO10,
YBEY, LOC728613, PPM1A, SNORD65, LOC100505549, UBR5, NLRP9, LOC100506538, NDUFV2, TP53TG1, VPS37D, ZNF254, LOC100508408, LOC100507670, UQCRHL, NFATC1, BSX, RAVER1, KPNA5, IKBKE, TCF3, RPL7, SNHG21, TPK1, NECAB3,
BICD1, SPCS2, LOC439994, UTP23, LINC01128, DUS4L, ARHGAP30, ARL14EP, FAIM, TLR1, EEPD1, RBM38, KCTD18, SNORD33, SLC2A5, NAIP, SMG1P5, ARHGEF1, LTBP1, MFNG, GSTZ1, PAK2, SIPA1L3, NBPF3, ZNF428,
JMJD1C-AS1, GET1, MYBL1, DNAJB13, POT1, FAM53B, ZNF610, LHB, FLJ37035, COQ8B, AMZ2P1, SNORD10, PPP2R1A, LOC100652758, PHKA2-AS1, RECQL5, NUP93, PPM1F, MEIG1, RPL23P8, MRPL42P5, APOBEC2, CTPS2, CCDC171, FLOT2,
TRMT6, SNORD74, RPL3, ACTR5, SMARCD2, MOB2, ROCK1, SNORD62B, TBC1D10C, RAB4B, SMAP1, LOC100294033, ANKRD13B, TMEM230, DLD, MGME1, MIR621, AMZ2, COP1, SLC25A33, TMTC4, DGKZ, ZCCHC3, ANP32CP, PARN,
ARL6IP6, HMG20A, CDC123, ACAT1, ABI1, UXT-AS1, LINC00852, PKDREJ, PLEKHM3, TMEM209, ME2, PLCG1, IPO7, LOC727896, SNORA16A, MIR4315-2, LRRC37A6P, PPP4R1L, LOC100147773, C19orf38, ZBTB14, C9orf72, CRYBG1, MMD, UCP2,
TRAF3IP3, ERCC8, KLHL26, GMCL1, TFEB, CARMIL3, ZNF404, UTP18, TMEM38A, API5, CCDC69, PMS1, TAF15, MAST2, MND1, ZNF684, KLF12, EIF3C, YBX3P1, MEX3C, TKFC, ZNF212, AGGF1, LINC01560, NXT1,
TMEM151B, RPS23, SMIM20, SPDYA, STK26, BGLAP, KCNAB3, TAP2, ACADSB, ARF2P, LOC100289561, PMCH, ACLY, ZNF138, DORIP1, SNX13, TNFSF9, ZFP69B, ITPKB, ATOSA, ABCC4, ELL, RPS13, GDAP1, GPR108,
ARL5A, NARF, KCNMB3, MRPS6, ZSCAN16-AS1, LAMTOR4, C16orf95, ACYP2, CHMP4B, CLDN15, MIR1182, MBLAC2, CASP9, PTDSS1, B3GAT2, EFTUD2, LOC283693, DRG2, TSSK4, OXCT1, NAT9, PIH1D2, FARP2, SEPTIN1, YEATS4,
ADCY10P1, SNORD32A, MAN2B1, RFC3, PARP11, RRN3P3, GPHRA, ANKRD46, BCAT1, VKORC1L1, SRP14-DT, CKMT2, PRDM12, CEP83-DT, SNORD20, CCT6A2P, FREY1, ATP10D, COPG2, RAD21-AS1, MOB1A, MAGOH, BTBD2, PDE6B, TGFB1,
FAM185A, SMPD3, CDS2, COPS4, PABPC3, ZNF559, LOC100506753, RAB30, KRIT1, FAM86C1P, TSEN54, BDH2, ZNF235, ERH, TMA16, GGACT, ALKBH8, ACRV1, CEP41, LOC143188, LINC00999, C2orf92, SNORA71C, PM20D2, FDX2,
NDUFAF6, NEK8, NACA2, RRP1B, ST3GAL2, DUSP28, TMEM88, EPHA10, NDUFB2, FER, DOCK11, LSM4, TMEM225B, WRN, DLG5-AS1, MX2, CFAP418, HDGFL2, CEACAM1, NDUFA6-DT, DNAJB7, CHKB-DT, FASTKD4, THAP8, RPS17,
TMEM64, MIR3620, AHCY, CYP51A1-AS1, RAD21, FBXO4, CHEK1, USP27X-DT, NSUN5, C8orf44, FRG1BP, YWHAH-AS1, SLC25A5-AS1, GARS1, CD27-AS1, POLR3GL, PDCD2L, LOC100286925, PSMA2, GOT2, LOC171391, LIPT2, CNFN, PRELID3A, URGCP,
POLR2J, DHPS, NCOR1, SMA4, CCDC138, RITA1, LRRC34, UBA52, LOC339666, SKA1, DCXR, ISOC1, GINS1, H3C10, CCDC61, IKZF2, DENND10P1, APC, RNASEH1-DT, PTGDR2, KIF2A, APAF1, DAZAP1, PLCB2, LOC100128361,
LMBR1, PVRIG, SNX31, LLGL1, ZNF749, KCTD6, AASDH, TBPL1, MIR4707, ZNF713, CCDC88B, FABP5, MIR877, CD101, PITPNC1, CYB5R5, BCDIN3D, FKBP5, MIR3654, WDR74, ATP23, SUMO2, RAB3GAP2, DCAF15, HMBS,
LOC440434, SMIM26, C19orf47, CEP135, CFAP73, RNFT2, SNORA72, MTFMT, SNRPD1, SNU13, NAPSA, MRTFA, XPO7, SNORA1, PGAP2, GUSBP4, KCTD7, MPND, MT-TT, RNY5, TUBGCP4, SLC16A1-AS1, PRR29, SKOR1, SYVN1,
ZNF777, LINC00539, FYTTD1, CCDC163, GAB3, LOC644936, STRBP, FUZ, PSME4, BCL2L11, LPXN, U2AF1, COG5, ZUP1, RAMAC
